EPS15P1 (Homo sapiens): relations recorded in curated interaction databases

EPS15P1 interacts with FBXL19 (BioGRID) [PMID 24035498].